PMC6157291-12864 2018 5027 MOESM5 ESM.xls-SC-HS-03010-HS-GeneName A MAP3K14
Homo sapiens, Enrichr library Rummagene kinases

Study: PMC6157291
Set type: gene sets mined from supplementary tables of open-access papers
Resource: https://rummagene.com/

Genes (60):
- RPL21 (ribosomal protein L21)
- RPL23 (ribosomal protein L23)
- RPLP1 (ribosomal protein lateral stalk subunit P1)
- RPS11 (ribosomal protein S11)
- RPL37A (ribosomal protein L37a)
- RPL27 (ribosomal protein L27)
- RPL3 (ribosomal protein L3)
- RPS19 (ribosomal protein S19)
- RPS8 (ribosomal protein S8)
- RPSA (ribosomal protein SA)
- RPL28 (ribosomal protein L28)
- RPS23 (ribosomal protein S23)
- RPL31 (ribosomal protein L31)
- RPS27A (ribosomal protein S27a)
- RPL18 (ribosomal protein L18)
- RPS29 (ribosomal protein S29)
- RPS26P11 (ribosomal protein S26 pseudogene 11)
- RPL19 (ribosomal protein L19)
- RPS26 (ribosomal protein S26)
- RPS5 (ribosomal protein S5)
- RPSA2 (ribosomal protein SA 2)
- RPS9 (ribosomal protein S9)
- RPS14 (ribosomal protein S14)
- RPL14 (ribosomal protein L14)
- RPL18A (ribosomal protein L18a)
- RPL17 (ribosomal protein L17)
- RPL38 (ribosomal protein L38)
- RPL7 (ribosomal protein L7)
- RPS4X (ribosomal protein S4 X-linked)
- RPL10A (ribosomal protein L10a)
- RPL4 (ribosomal protein L4)
- RPS17 (ribosomal protein S17)
- RPLP0 (ribosomal protein lateral stalk subunit P0)
- MRPS7 (mitochondrial ribosomal protein S7)
- RPL22 (ribosomal protein L22)
- RPS20 (ribosomal protein S20)
- RPS12 (ribosomal protein S12)
- RPL8 (ribosomal protein L8)
- RPL27A (ribosomal protein L27a)
- RPS27 (ribosomal protein S27)
- RPS18 (ribosomal protein S18)
- RPS15 (ribosomal protein S15)
- RPLP0P6 (ribosomal protein lateral stalk subunit P0 pseudogene 6)
- RPL37AP8 (ribosomal protein L37a pseudogene 8)
- RPS28 (ribosomal protein S28)
- RPS21 (ribosomal protein S21)
- RPL7A (ribosomal protein L7a)
- RPL12 (ribosomal protein L12)
- RPS27L (ribosomal protein S27 like)
- RPS13 (ribosomal protein S13)
- RPL13 (ribosomal protein L13)
- RPL10L (ribosomal protein L10 like)
- RPS10 (ribosomal protein S10)
- RPS25 (ribosomal protein S25)
- RPS7 (ribosomal protein S7)
- RPL24 (ribosomal protein L24)
- RPL30 (ribosomal protein L30)
- RPLP2 (ribosomal protein lateral stalk subunit P2)
- RPL15 (ribosomal protein L15)
- RPL23A (ribosomal protein L23a)
